Relations of Homo sapiens MAN2C1 in curated interaction databases, through Pathway Commons

MAN2C1 interacts with ASPSCR1 (BioGRID) [PMID 33961781]; BRCA1 (BioGRID) [PMID 22990118]; CDC20B (IntAct/BioGRID) [PMID 26186194, 28514442, 33961781]; CIMIP4 (IntAct/BioGRID) [PMID 26186194, 28514442, 33961781]; CLLU1-AS1 (BioGRID) [PMID 33961781]; CSAG1 (IntAct) [PMID 32761762]; CSAG2 (IntAct) [PMID 32761762]; CSAG3 (IntAct) [PMID 32761762]; CTTN (BioGRID) [PMID 33961781]; DAP (BioGRID) [PMID 33961781]; DHFR (BioGRID) [PMID 33961781]; EGFLAM (BioGRID) [PMID 33961781]; EXOSC6 (BioGRID) [PMID 15231747]; H1-3 (BioGRID) [PMID 33961781]; HOXA7 (BioGRID) [PMID 33961781]; HOXD11 (BioGRID) [PMID 33961781]; HSPA8 (BioGRID) [PMID 33961781]; KAAG1 (BioGRID) [PMID 33961781]; KRT2 (BioGRID) [PMID 33961781]; NLGN3 (IntAct/BioGRID) [PMID 25464930]; NUP210P1 (BioGRID) [PMID 33961781]; PAXX (BioGRID) [PMID 33961781]; PCMT1 (IntAct/BioGRID) [PMID 26186194, 28514442, 33961781]; PRRC2A (BIND/IntAct/BioGRID/HPRD) [PMID 14667819]; RIGI (BioGRID) [PMID 32513696].
MAN2C1 interacts with RIPPLY3 (BioGRID) [PMID 33961781]; SGTB (IntAct/BioGRID) [PMID 26496610]; SNCA (IntAct/BioGRID) [PMID 28514442, 33961781]; SRA1 (BioGRID) [PMID 33961781]; SRSF2 (BioGRID) [PMID 33961781]; TFAP2C (IntAct) [PMID 24835590]; TPPP (BioGRID) [PMID 33961781]; TRIM67 (BioGRID) [PMID 36215168]; VWA5A (IntAct/BioGRID) [PMID 28514442, 33961781]; XRN1 (BioGRID) [PMID 15231747]; ZC2HC1C (BioGRID) [PMID 33961781].